Organism: Rattus norvegicus
Source: miEAA, miRBase Cluster precursor

microRNAs (6):
rno-mir-92a-1 rno-mir-20a rno-mir-17-1 rno-mir-19a rno-mir-19b-1 rno-mir-18a

microRNA set: chr15 100179879 100180663
